Organism: Mus musculus
Source: MSigDB 2026.2.Mm, GO biological process

Members (38):
Chd1, Cav2, Tfap4, Vapb, Pik3c3, Snw1, Ythdc2, Smarca4, Zfp639, Stom, Vapa, Ppib, Ep300, Tbc1d20, Zdhhc8, Zdhhc20, Taf11, Zdhhc9, Jun, Ccnt1, Paip1, Ctdp1, Pcx, Rrp1b, Nucks1,
Hspa8, Eef1a1, Lef1, Cdk9, Zfyve1, Igf2r, Ifng, Smarcb1, Hpn, Cfl1, Sp1, Apoe, Csf1r

Set: GOBP_HOST_MEDIATED_ACTIVATION_OF_VIRAL_PROCESS
host-mediated activation of viral process
Exact source: GO:0044794
